Anatomy GeneRIF
Organism: Danio rerio
Source: FishEnrichr
Each entry lists genes linked to the term through PubMed papers that mention both.

## sinoatrial node
Genes: 192346, isl1a, nkx2.7, nkx2-5, gnb5b, shox2

## ectomesenchyme
Genes: akt1, chrd, dkk1b, pou5f3, hoxb1b, mib1, epb41l5, znfl1

## caudal hematopoietic tissue
Genes: LOC110438496, klf6a, mmp2, mmp9, nol9, urb2, cnr2, selp

## posterior neural rod
Genes: appb, dpysl3, dpysl2b, dyrk2, appa, cdk5

## spinal cord neural rod
Genes: appb, dpysl3, dpysl2b, dyrk2, appa, cdk5

## spinal cord neural tube
Genes: kif11, smad3b, rtn4a, prdm12b, map1b, smad3a, rtn4b

## hindbrain neural tube
Genes: mmp25b, gli2a, hoxb1b, brd2a, olig2, gli1, prdm12b, kif7

## tegmentum
Genes: kiss1, tph2, gpr151, prune2, galr2b

## dorsal periventricular hypothalamus
Genes: kiss1, kiss2, klf6a, cdh6, klf7a, pcdh19, pcdh17

## esophagus
Genes: cdx1b, pax3b, agr2, fgf10a, irf6, st3gal7, ihha, fgf10b

## ventral telencephalon
Genes: kiss1, kiss2, klf6a, klf7a, fgf16, spred2b

## pretectum
Genes: 192346, shha, fez1, lhx9, spra, lhx2b, slc6a3

## optic tectum
Genes: klf6a, ndnl2, fbl, cdh6, klf7a, pcdh19, pcdh17

## preoptic area
Genes: myt1lb, pou3f2b, six3a, gnrh3, kcnk10a, hcrt

## cornea
Genes: lum, crb1, kera, pax6b, b3glcta, pitx2

## ceratobranchial 5 tooth
Genes: ctnnb1, shha, cdh2, jupa, atp2b1a, sp7

## utricle
Genes: emx2, stm, otol1a, tmc1, tmc2a, pcdh15a

## posterior intestine
Genes: stmn2b, zeb2a, lgr6, rbp4, lgr4, zeb2b, cdx4

## central canal
Genes: sema4d, wnt2, sox11b, cntn2, mvp, wnt2bb

## taste bud
Genes: 192346, fgfr1a, fgf24, cd36, trpv4, fgf20a, kcnn1b, sall4

## ovarian follicle
Genes: npr2, igf1, ptgs2a, gper1, gsdf, cyp11a1.1, buc

## ciliary zone
Genes: frzb, her4.2, ehd1b, dzip1l, ehd3, cc2d2a, rab8a

## forebrain ventricle
Genes: pals1a, zic1, dbx1b, hey1, arnt2, atp1a1a.1, zic4

## adenohypophysis
Genes: kiss1, kiss2, gata2a, fgf3, pomca, sox4b, dmrta2, kiss1ra

## floor plate neural tube
Genes: urp2, urp1, kif11, foxa2, gli2a, ihhb, foxa3

## coelom
Genes: cyp1a, ahr2, apol1, fgf4, nphs1

## rhombic lip
Genes: sost, met, cdh2, fgf8a, tp53, pcdh1g18, klf8

## upper rhombic lip
Genes: sost, met, cdh2, tp53, pcdh1g18, klf8

## dental organ
Genes: nr0b1, ctnnb1, eve1, jupa, edar, eda

## tooth pulp
Genes: ctnnb1, shha, cdh2, jupa, atp2b1a, sp7

## duct
Genes: mir126a, jag2b, jag1b, flt4, emx3, cxcl12a, vegfc, ahi1

## pectoral fin fold
Genes: rpz, dlx5a, dlx6a, lama5, parp3, and2, and1

## serous membrane
Genes: fn1a, cyp1a, ahr2, cav1, apol1, nphs1

## sensory canal
Genes: atp1b3a, otx1, tmie, ndrg4, mif

## spinal nerve root
Genes: dre-mir-137-1, dre-mir-137-2, 100885853, tnfa, traf2a, reck, adgra2

## intestinal mucosa
Genes: dld, notch1a, hnf4a, cav1, fgfr2, myd88, myo5b

## central zone olfactory bulb
Genes: ptprfa, ntn1b, ntn1a, nrp1a, nrp2b

## ventral zone olfactory bulb
Genes: ntn1b, ntn1a, cyp19a1a, anos1a, anos1b, cyp19a1b

## cloaca
Genes: emx3, fgf8a, nphp4, yap1, wnt3

## lymph vessel
Genes: flt4, cxcl12a, vegfc, svep1, mir126a

